GO term: D5 dopamine receptor binding
Species: Mus musculus
Database: Gene Ontology annotations
Description: Binding to a D5 dopamine receptor.
Identifier: GO:0031752
Synonyms: D1B dopamine receptor binding
Parent terms: is a dopamine receptor binding
Aspect: molecular function
Evidence codes: IBA biological aspect of ancestor; IEA electronic annotation; ISO sequence orthology

Genes annotated directly (3):
- Gna12 (guanine nucleotide binding protein, alpha 12): enables, IBA; ISO; IEA
- Ppp1r1b (protein phosphatase 1, regulatory inhibitor subunit 1B): enables, ISO
- Gna13 (guanine nucleotide binding protein, alpha 13): enables, IBA; ISO
